# ABal

Organism: Caenorhabditis elegans
Source: WormBase anatomy annotations

embryonic cell

Genes expressed here (12):
- apx-1 (Anterior pharynx in excess protein 1;Delta-like protein;EGF-like domain-containing protein): WBPaper00002479
- ftt-2 (14-3-3 domain-containing protein;14-3-3-like protein 2): WBPaper00002793
- gld-1 (Female germline-specific tumor suppressor gld-1): WBPaper00002610
- glp-1 (glp-1/Notch intracellular domain): WBPaper00001941
- hcp-3 (Histone H3-like centromeric protein hcp-3): uncertain, WBPaper00005281
- inx-3 (Innexin-3): WBPaper00005835
- mes-3 (Polycomb protein mes-3): WBPaper00005019
- mrg-1 (Mortality factor related protein 1): WBPaper00028985
- nhr-2 (Nuclear hormone receptor family member nhr-2): WBPaper00002779
- plp-1 (Transcriptional activator plp-1): WBPaper00032400
- scc-1 (Sister chromatid cohesion protein 1): WBPaper00005937
- sun-1 (Sun domain-containing protein 1): WBPaper00006526

Identifier: WBbt:0006110
Parent terms: is a embryonic cell
